# abolished chromatin binding at promoter region

Organism: Schizosaccharomyces pombe
Source: PomBase single-locus phenotype annotations

A molecular function phenotype in which occurrence of chromatin binding by a gene product (usually a protein) at one or more promoter regions does not occur.

Genes whose perturbation gives this phenotype (2):
- lsd1 (histone demethylase SWIRM1): lsd1-deltaHMG (partial_amino_acid_deletion, Not assayed or wild type, Chromatin immunoprecipitation experiment) PMID:38181050
- lsd2 (histone demethylase SWIRM2): lsd2-deltaC (partial_amino_acid_deletion, Not assayed or wild type, Co-immunoprecipitation experiment) PMID:38181050

Identifier: FYPO:0008210
Parent terms: is a abolished chromatin binding
